GO term: metanephric nephron tubule development
Species: Bos taurus
Database: Gene Ontology annotations
Description: The progression of a metanephric nephron tubule over time, from its initial formation to the mature structure. A metanephric nephron tubule is an epithelial tube that is part of the metanephric nephron, the functional part of the metanephros.
Identifier: GO:0072234
Parent terms: is a nephron tubule development; is a metanephric tubule development; is a metanephric nephron epithelium development
Child terms with annotated genes: metanephric ascending thin limb development (3); metanephric distal convoluted tubule development (3); metanephric thick ascending limb development (2); metanephric distal tubule development (4); metanephric loop of Henle development (3); metanephric proximal tubule development (1); metanephric nephron tubule morphogenesis (3); metanephric connecting tubule development (1)
Aspect: biological process
Evidence codes: IEA electronic annotation; ISS sequence or structural similarity

Genes annotated directly (1):
- OSR1 (odd-skipped related transcription factor 1): involved in, ISS; IEA

Further genes annotated to more specific terms (6):
- UMOD (uromodulin)
- HES1 (hes family bHLH transcription factor 1)
- POU3F3 (POU class 3 homeobox 3)
- CALB1 (calbindin 1)
- LGR4 (leucine rich repeat containing G protein-coupled receptor 4)
- PKD1 (polycystin 1, transient receptor potential channel interacting)
